# Ease of skin tanning 1727

Organism: Homo sapiens
Source: Enrichr library UK Biobank GWAS v1
Set type: genes mapped to variants associated with a trait
Resource: https://www.ukbiobank.ac.uk/tag/gwas/

Genes (138):
- RANBP6 (RAN binding protein 6)
- CHMP4B (charged multivesicular body protein 4B)
- HCK (HCK proto-oncogene, Src family tyrosine kinase)
- PLAT (plasminogen activator, tissue type)
- MMP24 (matrix metallopeptidase 24)
- SLC6A17 (solute carrier family 6 member 17)
- SCD (stearoyl-CoA desaturase)
- SLC24A5 (solute carrier family 24 member 5)
- CDK5RAP1 (CDK5RAP1 mitochondrial tRNA methylthiotransferase)
- CADM2 (cell adhesion molecule 2)
- PPP6R3 (protein phosphatase 6 regulatory subunit 3)
- CBFA2T3 (CBFA2/RUNX1 partner transcriptional co-repressor 3)
- CENPBD1P (CENPB DNA-binding domain containing 1, pseudogene)
- DNMT3A (DNA methyltransferase 3 alpha)
- DYDC2 (DPY30 domain containing 2)
- CYBRD1 (cytochrome b reductase 1)
- UQCC1 (ubiquinol-cytochrome c reductase complex assembly factor 1)
- COMMD7 (COMM domain containing 7)
- RAB5IF (RAB5 interacting factor)
- GCKR (glucokinase regulator)
- TPCN2 (two pore segment channel 2)
- CDK10 (cyclin dependent kinase 10)
- ATRN (attractin)
- MMS22L (MMS22 like, DNA repair protein)
- DCST2 (DC-STAMP domain containing 2)
- ZNF469 (zinc finger protein 469)
- MITF (melanocyte inducing transcription factor)
- MED13L (mediator complex subunit 13L)
- GABRG3 (gamma-aminobutyric acid type A receptor subunit gamma3)
- DCT (dopachrome tautomerase)
- PLA2G6 (phospholipase A2 group VI)
- TLE3 (TLE family member 3, transcriptional corepressor)
- HIVEP3 (HIVEP zinc finger 3)
- AHR (aryl hydrocarbon receptor)
- ZSWIM6 (zinc finger SWIM-type containing 6)
- KIF3B (kinesin family member 3B)
- RUNX3 (RUNX family transcription factor 3)
- IRF4 (interferon regulatory factor 4)
- PABPN1L (PABPN1 like, cytoplasmic)
- DUSP6 (dual specificity phosphatase 6)
- TRIM49C (tripartite motif containing 49C)
- DEFB115 (defensin beta 115)
- FAT3 (FAT atypical cadherin 3)
- PPARGC1B (PPARG coactivator 1 beta)
- GBA1 (glucosylceramidase beta 1)
- TRPC4AP (transient receptor potential cation channel subfamily C member 4 associated protein)
- EFL1 (elongation factor like GTPase 1)
- PIGU (phosphatidylinositol glycan anchor biosynthesis class U)
- LEKR1 (leucine, glutamate and lysine rich 1)
- PDE4D (phosphodiesterase 4D)
- ACSF2 (acyl-CoA synthetase family member 2)
- TYR (tyrosinase)
- BANP (BTG3 associated nuclear protein)
- CTSS (cathepsin S)
- TRIM49 (tripartite motif containing 49)
- ANKRD11 (ankyrin repeat domain 11)
- PPP2R5A (protein phosphatase 2 regulatory subunit B'alpha)
- TENT5A (terminal nucleotidyltransferase 5A)
- NOX4 (NADPH oxidase 4)
- GSE1 (Gse1 coiled-coil protein)
- ZC3H11D (zinc finger CCCH-type containing 11D)
- CYP1B1 (cytochrome P450 family 1 subfamily B member 1)
- NOTCH2 (notch receptor 2)
- ITCH (itchy E3 ubiquitin protein ligase)
- ARMCX2 (armadillo repeat containing X-linked 2)
- ATP8B4 (ATPase phospholipid transporting 8B4 (putative))
- HM13 (histocompatibility minor 13)
- KITLG (KIT ligand)
- TRPS1 (transcriptional repressor GATA binding 1)
- GAB2 (GRB2 associated binding protein 2)
- ASIP (agouti signaling protein)
- SETDB1 (SET domain bifurcated histone lysine methyltransferase 1)
- ZBTB21 (zinc finger and BTB domain containing 21)
- FAM182B (family with sequence similarity 182 member B)
- TRPM1 (transient receptor potential cation channel subfamily M member 1)
- GOLGA6L19 (golgin A6 family like 19)
- PDE4B (phosphodiesterase 4B)
- FRG1BP (FSHD region gene 1 family member B, pseudogene)
- CEP290 (centrosomal protein 290)
- CCND1 (cyclin D1)
- SLC7A5 (solute carrier family 7 member 5)
- CHORDC1 (cysteine and histidine rich domain containing 1)
- JAZF1 (JAZF zinc finger 1)
- HERC2 (HECT and RLD domain containing E3 ubiquitin protein ligase 2)
- CDKAL1 (CDKAL1 threonylcarbamoyladenosine tRNA methylthiotransferase)
- TYRP1 (tyrosinase related protein 1)
- AP3M2 (adaptor related protein complex 3 subunit mu 2)
- DRC4 (dynein regulatory complex subunit 4)
- ATP11A (ATPase phospholipid transporting 11A)
- PDE6G (phosphodiesterase 6G)
- ERCC4 (ERCC excision repair 4, endonuclease catalytic subunit)
- PRELID1 (PRELI domain containing 1)
- NINL (ninein like)
- GDI2 (GDP dissociation inhibitor 2)
- NCOA6 (nuclear receptor coactivator 6)
- CTNNBL1 (catenin beta like 1)
- GOLGA8M (golgin A8 family member M)
- SLC15A4 (solute carrier family 15 member 4)
- SAXO2 (stabilizer of axonemal microtubules 2)
- KIAA1755 (KIAA1755)
- CNBD2 (cyclic nucleotide binding domain containing 2)
- TEKTIP1 (tektin bundle interacting protein 1)
- PXMP4 (peroxisomal membrane protein 4)
- SOX6 (SRY-box transcription factor 6)
- ATP2B1 (ATPase plasma membrane Ca2+ transporting 1)
- HLA-A (major histocompatibility complex, class I, A)
- RAB11FIP2 (RAB11 family interacting protein 2)
- TMTC3 (transmembrane O-mannosyltransferase targeting cadherins 3)
- LINC03122 (long independently transcribed non-coding RNA 3122)
- TM9SF4 (transmembrane 9 superfamily member 4)
- SOX5 (SRY-box transcription factor 5)
- CNTLN (centlein)
- MARVELD3 (MARVEL domain containing 3)
- CDH15 (cadherin 15)
- SLC45A2 (solute carrier family 45 member 2)
- DNMT3B (DNA methyltransferase 3 beta)
- FOXD3 (forkhead box D3)
- UBC (ubiquitin C)
- KIAA0930 (KIAA0930)
- QKI (QKI, KH domain containing RNA binding)
- MROH8 (maestro heat like repeat family member 8)
- RAB38 (RAB38, member RAS oncogene family)
- CYB561A3 (cytochrome b561 family member A3)
- ADO (2-aminoethanethiol dioxygenase)
- IL17C (interleukin 17C)
- TPX2 (TPX2 microtubule nucleation factor)
- BNC2 (basonuclin zinc finger protein 2)
- SLC39A13 (solute carrier family 39 member 13)
- BPIFA2 (BPI fold containing family A member 2)
- TMCC2 (transmembrane and coiled-coil domain family 2)
- TSPAN10 (tetraspanin 10)
- DSTYK (dual serine/threonine and tyrosine protein kinase)
- SRPK2 (SRSF protein kinase 2)
- SLC24A4 (solute carrier family 24 member 4)
- MSX2 (msh homeobox 2)
- CTSC (cathepsin C)
- GRM5 (glutamate metabotropic receptor 5)
- USP49 (ubiquitin specific peptidase 49)
